Gene list: H3K4me3_Stomach Mucosa (part 2 of 2)
Species: Homo sapiens
Database: Harmonizome dataset Roadmap Epigenomics Histone Modification Site Profiles
Set type: histone modification site profile
Association: gene-histone modification site profile associations by modification of histone near gene in cell or tissue
Measurement: histone DNA-binding by ChIP-seq

Genes, continued:
RPIA, FAM168B, HCFC2, FUCA1, RDH14, IMP4, PGLS, TOM1L2, ART5, FIP1L1, UTP20, TWF1, NOP2, SYT12, ARHGEF2, MON1A, OIP5-AS1, ABCB10, SLC38A10, TWSG1, TAF2, TMEM168, CRYL1, PCP4L1, CSTF2,
SZT2, SMYD2, PECR, SNX15, ZNF226, PARK7, CCDC43, NFXL1, MRM3, CCT5, DHX57, SPRING1, GNS, ODF2L, DNAH6, PYROXD1, CLU, CNP, IRGQ, CCDC180, LIN9, CDC23, ATXN2L, PFKM, FLVCR2,
RBAK, FTCDNL1, TTLL1, GGN, TOR3A, EBPL, ATP1B2, SAYSD1, STARD5, SYDE2, QRSL1, LOC285074, DARS1, IFIT5, TMEM169, CKS2, PRKAG2, TFPI, ADCK5, ARSK, SLC39A8, LMLN, ASPSCR1, NSUN5, NDUFA10,
LOC100131347, TSC22D3, CCDC157, QDPR, LRRC8B, VWA5A, FAM13B, DCAF17, EIF2B3, RAB4B, HOMEZ, SUSD4, WDR4, RAB4B-EGLN2, LINC00113, HYKK, BLM, EPCIP-AS1, DENND6A, PARPBP, MTX2, OXA1L, RNF217-AS1, HADH, MRNIP,
MAN2C1, EID3, TUBB4B, TMEM52, AHDC1, LINC00475, CERS6, ERVMER34-1, TRMT10C, CDC37L1, MGMT, LINC00469, DUSP12, ARFGAP3, BOLA3-DT, LOC100132891, PRSS3, HDHD5-AS1, MIR4741, MIR484, TMEM144, CENPE, ANAPC11, DCXR, PSMD10,
SNX19, PRPF18, RPAP1, CEP43, CDO1, BSPRY, MRPL45, ZNF616, NIPSNAP3A, PAN3, ANAPC1, MZT2B, SH2B1, SNORD58B, RFXANK, RNF169, ARHGAP24, PCSK1, ZNF565, IL1RAP, QPCTL, ZNF559-ZNF177, COG6, SHISA4, MRPL13,
TAF9B, GSTM4, RFC1, SMG6, TTLL6, CRADD, MTFR1L, ATXN3, P3H4, RUNX1, TMOD3, NRM, DPCD, CCNB2, HCG11, HAUS8, QSER1, MRPL4, DECR2, SYT13, NPM3, CDK9, ANKRD16, FAM149A, KLHDC4,
HSPA12A, FLYWCH2, PCDHGA1, ZNF628, SCAF11, AVEN, GMEB2, REEP3, ALG14, CDHR3, DGKD, MOSPD1, LINC00652, SECISBP2, DBF4B, IFI27L2, PSMB2, RIOK2, GABPB1-IT1, CEP135, PPM1G, SYNJ2BP-COX16, ECI1, ENTR1, ECD,
KLHL20, TRIM41, ZNF878, RAD51C, PPP2R5E, ST3GAL1, DAPK1, RRM2, CCDC77, CEP152, FBXL8, DISP2, ZWINT, EMBP1, TMEM82, CEP131, SNX32, OIP5, STT3B, GPR137, ARPC1B, LOC339803, TNFSF12-TNFSF13, ATAD2, BLOC1S5-TXNDC5,
THAP3, ZNF554, ERBB2, NDUFB6, SOAT1, COMMD4, LINC00467, TMEM108, CSTF1, MED14, COG7, JMJD7, REV1, NFKB2, DNAH10, STRN3, METTL23, CAMK4, KDR, DLX4, CCDC137, MCRS1, ZNF594, PPP1R9A, IK,
CYP4V2, LRIG2, SLC18B1, ZNF333, MTURN, ADRB1, SLC25A32, TMEM117, ENTREP3, TRAPPC2L, JPH1, RPTOR, TMEM184C, NUP43, TMX3, LOC100134868, HNRNPUL2, ZRANB3, CDKN3, FASTKD4, PDIA4, ZDHHC1, PBXIP1, EGFEM1P, CDC42BPB,
SAMD12, PYCARD, ZNF428, ZNF442, POLA2, VPS35L, OTUB2, KCTD21, ABTB2, MICU2, NRBP1, CENPM, USP32, GTF2E1, ZNF524, HABP4, CNOT7, GLRB, FRMD3, NEGR1, CCT6A, TEFM, EVI5L, PSME2, AHCYL2,
RUSC2, WBP1L, RALY, USP27X, SNX2, SLC35C1, CABIN1, SEPTIN7P2, PISD, PHTF2, CFL1P1, TCTN3, ATF2, BORA, WDR12, DSTYK, IDS, ZNF644, PIGK, RPS25, THYN1, PACRG, MALT1, GLI4, TKT,
TUBD1, RIPPLY2, CEP164, PILRB, DNAJC21, TMEM232, ZNF611, ZNF791, GKN1, SCAF8, ASB8, CAMK1D, POLD1, BLTP2, ZMYM1, RNLS, CCDC22, HBP1, ZNF445, LRRC47, STXBP4, SNORA13, ZDHHC17, SLC35E4, PIMREG,
RETREG3, ZFAND4, CEP20, FAM171B, UPP1, NT5C3A, CCN5, SMG8, TMBIM4, GOT1, GABRB2, FAM227B, VPS13B, SNORD59A, ALKBH3, VPS4A, TROAP, LZTFL1, CCDC15, SLC20A1, SHMT1, SLC22A15, DLG1, TINAGL1, KDM5A,
DNAAF10, SH2D5, NAF1, ZNF273, NAXE, C16orf95, OTULINL, CIAO2B, CCNI, AK9, SSR4, MIS18A, LSM1, KDM5D, MYEF2, DHX40, SWAP70, RBM19, CBFA2T2, FUBP3, SNHG10, EIF3I, DLX2, KMT5C, LARGE1,
RARRES1, NARS2, ZFYVE27, MTG1, CCNJ, ZFP41, DNMT3B, TMEM25, ASXL2, HMGN4, SNHG4, ZCCHC7, PAQR3, FHIP1A, TMEM208, KLHDC3, SLC30A6, RSPH4A, LOC728752, TARDBP, FIBP, NICN1, MRPS24, SELENOS, ABLIM1,
TAOK1, METTL26, CTSF, ZNF28, CEP126, FAM204A, WFDC3, LOC100507462, ECHS1, C4orf33, CYP39A1, RRN3, GPER1, GPATCH11, ELAVL1, PCIF1, NDUFAB1, ZNF121, DEPDC7, USP51, ZNF706, RCOR1, SPATA18, CHMP1B, TASP1,
EID2B, TTC16, CCT6A2P, NPRL3, KDM8, MOXD1, MRPL17, SRM, TTTY14, IRAG1-AS1, HPS3, CTTNBP2, TMEM53, SMCO4, INTS14, C19orf73, MRPL16, AKIP1, SPSB2, TTC27, DPH6, TAF1C, EPS15, DDC, GRIA4,
PPP1R2, ULBP1, CFAP410, EID2, E2F8, ZBTB34, CFAP57, PIGF, NAT10, OAZ3, BEND6, MRPS15, ZC2HC1C, SEPTIN8, RBBP5, ATP23, AMIGO1, NUDT4, TLE6, BOK-AS1, BRF2, KPNA2, ZFPM2, NPR1, VGLL3,
GNA13, SREBF2, ZNF695, MSANTD3, CCDC174, PHF6, NIPSNAP2, ZNF696, FBXO11, RIC8B, CPLANE2, TBK1, GALK2, PUS3, GCSH, CEP78, ZNF668, PTDSS2, FRA10AC1, SAC3D1, IFTAP, NAALADL2, EXT2, TUBG1, DPYSL2,
EPHA4, POLQ, NDUFS3, CHSY1, SCN9A, F5, CDC25C, TOMM40, RAN, ALDH9A1, LRCH3, SCARNA16, LYSET, SBDSP1, ZNF624, DYNLT3, ZNF880, CAPN10, HSPA9, BOLA3, ZNF473, OSGEPL1, SSH3, ZCCHC4, APOC1,
GGT1, ZCCHC10, DYM, ANXA5, PON2, MAP7, KIF27, MIR2110, TIMM9, LIG4, PTRH2, NFE2, MINDY4, SUV39H1, TMEM44, PUS1, KRAS, MLST8, ANKRD28, SLC71A1, SVBP, D2HGDH, MICAL1, AHCTF1, CPVL,
ADPRH, HNRNPA1L2, NHEJ1, TGFB1I1, CEP57, PC, GTSE1, LARS2, DOLK, CXCL1, MYCBPAP, GPR158, TRAF6, CLHC1, STRADA, ALG12, AFG2B, SLC16A13, TST, ITSN2, TIMELESS, SRP14, WDR17, SERTAD3, C5orf22,
STX6, PLEKHA1, ARMC6, HSD11B2, RAP2C, MIR639, ATG4A, TGFBR1, CC2D1B, PHB1, WDR19, FAM168A, H2BC26, LYSMD2, DGCR6, FAM20B, APOOL, SPRY3, WDR3, VPS53, IWS1, PRKCZ, ADAMTSL4, NHLRC2, MAB21L1,
LARS1, TAMALIN, CIPC, LRRC14, HAT1, CPSF3, C14orf132, ADK, SLC36A4, WDR5B, RAB22A, HACD4, CIBAR1, STX18, AKAP9, TSPAN19, ZFP30, SMUG1, DEMA1, PDE4A, PGS1, DCPS, CHURC1-FNTB, NFS1, BCKDHA,
TPGS2, SCAMP1, EPM2A, MXD3, ISY1-RAB43, THAP4, GRAMD1B, CDKN2B-AS1, ST20-MTHFS, ZNF749, COQ7, SCN8A, EBP, KL, ILDR1, MTNR1A, MDGA1, IQUB, CFAP206, ZNF610, VPS45, LOC257396, ZFP3, AZIN1, MTMR8,
RAD54B, PORCN, MIR615, SLC39A4, CTSO, NUPR1, SPATA33, SH3BGR, KIAA1549, UTP23, MIGA1, BCAS4, AMOTL1, CIMIP6, TMEM256, E2F7, CA12, KIF3C, ABCC13, CHFR, TCF7L1, RIPOR2, RAB5B, RAD17, MTFMT,
NEURL2, ZC3H13, MRPS33, UQCR10, RPL7A, PAFAH1B1, MIB1, PMS2, ZNF165, GNG3, C22orf39, EEF1AKMT1, ISOC2, FAM66B, ZC3H8, YIPF1, POLI, PCDH1, ABCA7, CETN4P, SAR1A, KLHL42, PODXL, LEPROTL1, GPR63,
NUP85, RAB11FIP2, ATG3, ST20, MFN1, DDX20, MBTPS2, TAPBPL, FADS2, CTNS, MPP2, NEBL, CDH11, MDH1, DDX60L, PSMD2, SLC37A2, CASK, OPHN1, SLC25A17, ATP6V1F, SETD6, RILP, HSPA8, MED6,
SELL, IFNLR1, IFT81, RABIF, BTRC, PLAGL1, DNAJA2, POM121C, UPF3B, NUP205, ZNF268, ARHGAP23, PCNX2, GMEB1, NMRK1, UCK2, ZUP1, RELL2, SUN2, MUC13, ZNF30, PACS2, LRR1, ENO1, DUSP2,
CWC25, ANAPC13, SIPA1L3, MTUS1, ZNF223, SOWAHC, ZNF84, SP2, MIDN, ASNS, DHRS4, LINC00339, INTS9, VCF2, CCND1, CIT, KLHL27, ZC4H2, KNSTRN, POLDIP2, PREX2, YWHAH-AS1, TMEM222, R3HCC1L, VMP1,
MECR, MED12, ILDR2, KY, LOC100128531, ARL14EP, CEP68, OSBPL11, TARS3, SERP2, PRCP, UFM1, MN1, PCCB, CEP55, HLTF, ZNF883, PPP3CA-DT, RBM10, EFNA5, ARL6IP1, SLC25A14, IFT54, DNAJC17, KRABD4,
DNAAF3, HACE1, C3orf80, ZNF605, RILPL1, NAPEPLD, SNHG7, ARB2A, SEC61B, FGFR1OP2, SUPT7L, ATP6V1D, CCSER2, TEX264, COIL, MAT2A, SUPT3H, SCP2, PHOSPHO2, TMEM203, M6PR, FAM241B, STK11IP, TRHDE, UST,
RACGAP1, NPAS3, AFG3L1P, RBL2, DOK4, EIF4E2, SCFD2, CARINH, RMI2, WDR41, GPRASP1, RAB5C, ADSL, AGMO, TFG, SLC27A4, AURKAIP1, LPCAT2, ZDHHC16, AMDHD1, CEP70, WDR89, KIAA1586, GXYLT1, ANKRD9,
NUP188, GLA, LSM14A, MARK2P9, HTR7, ST3GAL3, REV3L, HDX, ETAA1, MPHOSPH8, CACNB4, LOC728323, HSD17B7P2, BTNL8, MAGED1, DDO, PRMT7, ARHGAP26, TBC1D4, LOC145783, ISY1, ARL16, DENND2B, ACSF3, TJP2,
PON1, GEMIN8, MYBL1, DOCK10, RNF220, LINS1, RANBP10, OSBPL6, FAM201A, DDX19B, EXOSC8, BOD1, SNX22, ZBTB1, C19orf33, MYO9B, SLC48A1, DPY19L4, RXYLT1, KLHL32, PPP1R26, MGC2889, BTBD9, CSRNP3, RAB18,
CHCHD3, MIR4674, PHF21A, ZNF763, LY6S-AS1, BCS1L, MRPL38, KIF23, CREBL2, PMEL, ING4, GLI3, SUPT20H, GAD1, RSU1, SERF2, IFI30, PRPF38A, MTMR11, CFAP69, CEACAM1, PAXBP1, URB1-DT, GMPPA, DYNLRB1,
CHIC1, COMMD1, OSTM1, INTS2, MIR4519, RP2, TFAP2C, CDK19, COA1, VWA8, FAM162B, TSR3, CYB561A3, FAM3A, ARAF, RBMS2, ZNF576, PEX11G, LRIF1, EMC3, XXYLT1, TEN1, RNF138P1, MSL2, CNTNAP2,
PPP2R5C, SPSB3, TMEM116, TOR2A, CAP1, ZNF248, ENPP1, FCHSD1, RNF121, ALOX12, NUP93, GPR157, BRAP, SERPINH1, AQP5, NDUFS1, VPS33A, REEP4, MSTO1, LOC100507373, FGFR4, HMCN1, NSUN3, ZMYND10, AP1M2,
CAPZA1, TTLL4, VMA21, TSPAN33, ZNF783, RERG, PIGM, CFAP210, TPGS1, ZNF76, MSANTD4, NATD1, NEIL2, MME, CREG2, LDAH, MBIP, NPM2, ZSWIM1, CHCHD6, GM2A, TMEM258, PEX26, GSTZ1, MRPS17,
CHAF1B, ECT2L, LIAS, CPLANE1, LOC441242, H2AC25, KCMF1, APOBEC3B, TBC1D14, MAP1LC3B2, TMEM237, EPB41L1, HCCS, YJU2, RNF135, DHRS7B, ZNF133, MIR1908, NDUFAF1, RNF180, SMC5, MMP19, ARID4A, ALAS1, KIF24,
ACADL, ZNF653, HDAC3, STPG2, TBCE, ARID3A, PRICKLE1, PPIB, EEF1AKMT3, FNBP1L, CEP250, ADCY6, TOB2, MALSU1, DNAJC14, CFAP95, SMAD5, GGH, ANTXR1, C18ORF21, CMSS1, MIR638, DCUN1D1, PLPP1, TMT1B,
LOC100129917, MAP4K5, FLJ30679, LRGUK, FANCL, FREM2, LRRC4C, SRP72, CMTM6, POP7, TRMT11, ATOH1, EFHD1, HAUS5, MFAP3, RPL27, DSCC1, ANLN, CCDC150, CCDC169, GTF2F1, MIR203B, HDHD2, NDUFS4, PSMD4,
GTSE1-DT, CWF19L1, TSPAN6, ITFG2, INTS5, TFIP11, ESR2, COL5A2, CCDC134, VWA2, RAB23, RPL10A, SLFN11, RPS6KA6, SPNS1, INPP5B, FDXR, CFAP44, MVK, ZNF774, WDR33, INTS12, ZNF701, H2AC14, LOC654342,
CCPG1, ZNF284, UBAC2, CENPA, TRAP1, TOMM40L, ATG10, MARCHF6, PSME1, CETN2, ABCE1, N4BP2, RRP1, KCNN3, DROSHA, IST1, RAI14, LIPA, PBX2, FHIT, METTL2A, MIER1, EXO1, NINL, RASSF2,
ENTPD3, YRDC, ZGRF1, DNAAF19, NDUFA6, NIN, LRRC36, EP400P1, CFAP61, CREB3L3, RTKN2, WFDC2, MRPL46, DDB1, KDSR, HAUS6, TDG, EIF2D, EPB41, SNED1, USP15, NAA16, DDX55, ZDHHC6, PLEKHM1P1,
AVPI1, LDLRAD3, MPHOSPH6, PRKRIP1, PGD, MTX1, EIF6, IZUMO4, MED7, DGCR6L, CETN3, SKIC3, SEC11C, ZNF135, ZNF615, NDUFAF4, SLC5A6, GAA, RAE1, EEF1AKMT2, ACBD5, LOC100507501, CAMK2N1, THAP7, TMSB15B,
SF3B3, ZNF264, FLJ36777, RNASEH1, HASPIN, ZNF517, TTC21B, BBS9, TBXA2R, NEU1, ZBTB44, MIR3173, AMOT, CDH6, CD109, NFX1, SEC24C, NFRKB, ZNF770, SF3B2, EAF1, CCT7, LARP1B, LRRFIP2, GSK3A,
GK, ROCK1P1, ABL1, DUS4L, TEAD1, FBF1, TAB2, HDAC5, APTX, PHKA2, PKHD1L1, PNPO, TYRO3, KTN1, PIP4P2, PKD2L2, BST2, SHPK, KDM3B, SLC2A13, BBIP1, SLC30A7, SLC26A11, RNASEL, SCFD1,
PPIEL, C6orf89, FABP3, NR1H3, UTP6, COA6, ANAPC15, MYO9A, VPS28, ADAM17, RNF141, TAF5L, KYAT3, KHNYN, TRIM33, TUT4, GPR107, DDX51, DDI2, TMEM273, DUT, MANBAL, ZNF230, ANKRD36, PHACTR4,
ASF1B, ZNF845, ANKRD39, USP40, PIGB, CIP2A, STAMBP, SNORA24, LOC339529, GFM1, MAOA, FANCF, INTS10, HSD17B14, ZNF431, HMGN2, VMA12, SYT17, ANAPC16, TRABD2A, MPC1, TIPRL, ATPAF1, DOCK1, RNF216P1,
NDUFAF3, SHC2, MSRB3, DEPDC5, ERCC8, POMT2, SLC35G2, FAN1, MMGT1, HDAC11, NUP214, GPAT3, CFTR, MCF2L-AS1, GGT6, TRMT10A, HDLBP, AACS, PPM1E, GLIPR1, UBE2R2, TRAF2, KCTD18, BTN2A3P, ZNF835,
NDUFB11, LPCAT1, RMND5B, ZNF597, SGSH, CITED1, GLOD4, METTL27, LHX4, ENDOV, MMAA, CHAC1, SCGB2A1, ABCG2, HNRNPH2, R3HDM4, RFT1, EPS8L3, ENO4, APOBEC3C, VIPAS39, MISO1, CACTIN, NBR2, NDUFA3,
WDR35, DNAJB4, FARS2, YIPF4, DEGS1, GRM8, NEK10, EXOG, LRG1, POLR2K, ZFP37, KIF4A, SLC25A45, RAP2A, MIR1258, GPKOW, MCCC1, SNX29, ALKBH4, AP1B1, HAR1B, GPSM2, KCTD15, MYCBP, ASIC1,
SEPTIN2, DRC9, KLF10, PM20D2, RGS19, C11orf71, SKAP2, BICDL3P, MZF1, RNU4ATAC, KCND3, MAX, KCNG1, PPP1CA, ZNF460, DMC1, NUP35, CALCB, CFAP251, NCAPH2, CERS4, FHIP1B, PARD3B, SMARCAL1, NOSIP,
DCTN5, ZNF451, TECR, BOD1L1, ZNF566, PEA15, VIRMA, MACROD2, PQBP1, APAF1, SLAMF8, TMEM86A, XRRA1, DYNC2I2, C8orf48, FERMT3, HMGCS1, DNTTIP2, AHCY, LPP, MIR210, CLCN4, SERTAD4-AS1, SELENOF, DRC2,
PATJ, RBKS, PSMD13, HMGXB3, PYROXD2, ZNF630, TRPV3, OXLD1, ACSL4, TFB2M, NUDT4B, EIF2AK2, NELFB, CCDC39, PRR29, SNX27, TYW2, FLCN, LINC01465, YIPF3, SHFL, PRIM1, MGAT1, TTC13, TBCK,
PAX6, SNAPC3, NAA25, MFAP1, TMEM266, INAFM1, ASB16-AS1, THAP8, MRPS10, C11orf65, SUMO3, SURF4, UBR7, MFGE8, MOB1A, FAM47E-STBD1, FAM53A, POLR2F, LANCL1, NOL8, COMMD10, FBXO17, AKAP7, NCAM2, ATF6B,
CARD19, PSMB7, PGBD4, EIF3B, PAQR4, RIDA, CCDC28A, CWF19L2, DCAF6, H2BC14, NXT1, ZNF672, ZSCAN12, PBLD, IMMP1L, HIRIP3, LOC644554, MIR3656, NDUFB4, NDUFA8, AHSA1, PCBP1, HACD1, HAUS3, RNF167,
SNRNP27, PLD1, SCML1, TSPAN9, ZNF354B, UBE2F-SCLY, ABLIM2, CHTF18, CDCA7L, SEC22A, CH25H, LY6E, STX4, BCAS3, PIAS3, SEPTIN10, ACADSB, E2F6, RANBP9, MIR611, H2BC18, ELAC2, MRPL9, SEC16B, PSEN1,
CRIPT, SMC1B, ARFRP1, PPP1R7, LOC100129518, PRIM2, TMX2, CEP63, LRRC23, PSTPIP2, DNAJC13, TAF3, PYCR1, STK32A, RPA2, OLIG1, RSAD1, NIPBL, SPIRE1, FN3K, RDH10, MSANTD2, YTHDC2, RFX3, SUGT1P3,
FOS, TEKT3, DTNBP1, IRS4, H2AC12, ORAI2, AMER1, INTS7, BASP1-AS1, BCO1, GLDN, SYPL2, DTD2, EPB41L2, ENPP2, ANKHD1-EIF4EBP3, CTU1, NUBPL, B3GALNT1, PTPA, BATF, ZNF671, MAP3K10, SNORD54, THG1L,
CDCA5, NGDN, ABCA15P, NAA40, SLC16A10, AK8, USP8, GTF3C1, PYGL, BST1, SLC49A4, DCTN6, ARFGEF1, XPO4, MCM3AP, RPGR, CFL1, ZNF670-ZNF695, DKFZP434J0226, ALG13, ZSCAN31, UBE3B, IARS1, AP3M2, KDM6A,
CELSR3, COG1, CPT1A, VAV3, ZNF574, ADAMTS6, OGFOD3, CHST13, NUDT15, FBXO6, PTOV1, RRP7BP, ERCC1, SPIN3, RELT, AKR7L, ACY3, MIR210HG, TMEM163, C19orf44, CCDC122, ZNF490, GALNS, HLA-H, ARHGAP33,
SIPA1, P2RX4, RNF123, ZNF18, FAM89A, ZNF214, KLHL24, CAPRIN1, MAP4K2, DRC12, ZNF22-AS1, VWDE, PAK1IP1, ABCC4, PUDP, ADPGK, PRECSIT, KIF15, SHC3, REX1BD, KIF13B, TAF9, ZNF573, PRKN, SMAD4,
ORC1, TCF12, TEAD4, SLC44A3, NUDT13, MRM2, ACTR5, ARHGEF10L, EIF4H, CLTCL1, ARSA, TNFSF13B, RPL7L1, DAPL1, ZNF45, ZNF41, TRMT5, ACTA2, ALYREF, AQR, LRRTM2, DUSP19, DNAJC28, ZNF778, CUL4A,
PMVK, LRRC45, SLC35B1, PLD6, WDR48, PIGW, PHTF1, SLC25A29, BRMS1L, SGK2, EMC7, ELOF1, ADSS2, TBC1D8B, SRP54, OSTF1, LOC100270746, CDCA4, SYNCRIP, SCAP, CD59, SLFN13, ANKRD49, SMCHD1, ITGA5,
SCRIB, ZC3H3, SUB1, CRYAB, TIMM21, ANO5, ZNF148, GPR152, PCLAF, GAR1, SCD, GIPC1, CENPO, MAVS, ZNF606, LRRIQ3, FANCB, NIPA2, ACTR3B, WDR55, ZNF468, TREH, ULBP2, ZNF579, TRAPPC5,
ZNF487, CCDC124, MFSD12, ZNF789, NSD2, BUD31, MIR4707, C2orf42, OSBPL1A, COPZ1, PLCH1, AZI2, RTL8A, ROMO1, RELCH, SPTY2D1, LTBP1, SMAD1, FAM229B, PRKCI, MICOS10, ZNF266, RECK, RGS7BP, SYN2,
LRFN2, FRMD6-AS1, VKORC1, MTRFR, LOC344967, SNORA16A, IKBKB, CTNNBIP1, GORAB, PPM1F, KIRREL1, SKA2, MTMR14, SH3GLB1, PWP1, FLII, PHPT1, ZNF486, PROCA1, CNTLN, RGS5, CFAP43, ECE2, SPIDR, POLG2,
EEF1D, GINS1, CENPW, RPL35, SAMTOR, POMK, CYB5R1, OPA3, RRP15, NUP107, FBXO21, UQCRFS1, CYP4F11, GRPEL1, TPRKB, SNHG20, RIC8A, CYB5B, LHFPL2, FOXK2, CTDP1, ZSCAN32, PARS2, COPS9, CBLN3,
SLC9A7, FBXO45, MOSPD2, RFWD3, CLXN, MIA2, NEDD1, SFSWAP, CXCL5, CENPBD1P, SNRNP40, FAM3D, RHBG, RPS21, BMP2K, ARK2N, ZNF37A, OTUD4, NEK2, SERHL2, PRKACA, CCDC138, ITPR2, GDAP1, CYP4F3,
DIRAS2, SLC9A6, APBA1, CATSPERZ, CCDC110, YJU2B, INKA2, TUBGCP5, PDZK1IP1, TMEM38A, CASP6, ZNF702P, NECAP1, PLCXD1, OSCP1, PICK1, MAPK7, C16orf89, RBSN, PRKCSH, HINFP, ETV5, MED4, ACOX1, PCGF1,
COG4, OTUD6B, VPS26B, AKR7A3, SPR, ARAP1, SASS6, AAR2, PAAF1, LRRN1, FAM24B, DRG2, PLRG1, ZNF572, LRPPRC, ZHX2, LRRC28, DENND4A, QRICH1, CFAP418, PARP14, AGFG2, ZNF287, GTF2A1, NIPSNAP1,
ZNF195, SREK1IP1, ZNF670, CACNA2D1, LOC728024, TMEM256-PLSCR3, TNC, TM2D3, ZNF146, LENG9, SPACA9, TUBE1, JAM2, RBFOX2, SHARPIN, CUL5, GNL3L, PGAP1, ACOT8, CADM2, RNF187, HSBP1, PPFIA1, RFC2, TOP2A,
SRFBP1, GAPVD1, NKRF, PSMA3-AS1, STAMBPL1, GALNT16, HSPBP1, PLAAT3, TTC23L, APEX2, BLTP3B, TEPSIN, FCHSD2, RAB3A, MIR4466, AP3B1, CCDC169-SOHLH2, TNFSF12, TLR6, CENPL, NPC2, ZBTB8B, CIRBP, MIR4523, ZGPAT,
ZNF496, EPHX2, MIR4781, TIMP4, WSB2, IFT22, NOVA1, PRPF3, RNPEP, MCOLN3, SLC1A1, FRS2, TTBK2, RFXAP, MRFAP1, WASHC2C, THOC7, ATG4B, EPHA7, MLLT10, PCTP, SACK1H, MCFD2, KMT5A, SASH1,
SLC22A4, DTX3, USP18, FMR1, CTBS, BARD1, CFAP299, DCAF10, NKX6-2, XRCC1, AK7, NCAPD3, SPATC1L, HIGD2B, CDK5RAP1, FANCE, OSMR, SETD7, SLC66A3, PCNX4, CEP162, TSHR, PCSK4, CPPED1, DNAI3,
WNK2, DTYMK, GNRHR2, TRIM62, RBM27, PDCD10, TSPAN31, MCMDC2, PLCG2, ATP7B, MAPK9, HENMT1, CLSTN3, ME3, LOC100287015, ATG14, ZCRB1, ATAD1, MCEE, DERL3, TIAM1, SMARCA4, ABHD17B, MFSD2A, FAM110A,
PPOX, CPNE4, SEC63, INIP, SEPTIN7P9, MIR4469, ALDH1B1, TDRKH, SPATA2L, KCNMB4, KAT5, DBT, C4orf46, TIGD5, TFAP4, LOC643923, C1RL-AS1, CYC1, TCOF1, GALC, IDUA, NAPRT, RHOT1, E2F5, PBK,
TOP2B, FANCA, ZNF804A, SMIM15, UBTD1, KCTD8, ZNF398, PRPF4, PRPF40B, FEM1A, UBE2G2, UGT1A6, ZNF23, SHOX2, EXTL3, ZNF747, LOC100287944, GOLM2, CASTOR1, MIF, TATDN1, PNMA2, PEPD, BLOC1S6, MPP3,
DHTKD1, ERCC6L2-AS1, TMEM9, DMAC1, TUBG2, MTERF1, NFKBIB, YTHDF1, ZDHHC12, TSNAX, SAMD4B, MAK16, TOE1, HIPK3, STT3A, LAS1L, ZNF488, SPAST, HDAC6, RHNO1, PDK1, RAD1, ANKS3, NVL, PATL1,
MRPS14, LOC100131655, CCDC171, BLVRA, GIPC2, NAE1, ZNF396, GTF3C3, NUF2, THAP7-AS1, SELENOI, HSPB1, C12orf43, SCCPDH, SEL1L3, SLC16A6, ZSCAN25, SNRPG, GOLGA4, TMEM87A, TAF12, POP1, C1GALT1C1, MIR375, ZNF367,
C1R, PTGR1, CRTC1, EFEMP2, GATB, ZNF140, MRPL18, PDCD2L, TMEM147, UBE2S, TMEM176A, DIP2A, API5, RPL23AP7, C2CD2, HLCS, CLPX, H1-10-AS1, MRPS22, HLA-L, B3GAT3, LAMP1, PAN2, BBS12, GINS4,
PRXL2A, METTL18, CHRNA5, TULP3, PRR19, DNAJC27-AS1, SH2B3, ALG8, CHMP6, KRIT1, SNX17, GUF1, FBXW9, HIPK2, SLC6A14, SLFN12L, UBB, ASB13, ASAH2B, SLC25A15, UIMC1, WBP11, GRB14, NWD1, AFG2A,
HMG20B, FOXRED2, TRNT1, LINC02716, SRCAP, MON2, TMUB2, MPV17L2, EXOC3, TIRAP, CCN3, SAP30BP, TMEM140, PSMC1, TIMM13, DHFR2, EIF3J, NCOR1, NUDT21, TFAM, CYP4F12, TBC1D19, SNX8, HPCAL4, ERP29,
GTF2H3, MPI, DUSP8, ZBTB17, ZFYVE1, EDEM1, ZNF436, SEMA3A, C7orf25, PASK, BRIX1, PXMP4, PPHLN1, URM1, INTS15, ATF5, VPS39, NOLC1, TMBIM6, FGF7, MLYCD, MATR3, YAF2, GON7, ACP6,
STK25, APBA3, NPTN, DNAJC10, FASTKD2, DYNC2LI1, ARL15, ZFC3H1, ATP5MC2, SNORD50A, HEYL, UVSSA, SLC66A2, FBXL19-AS1, CARF, SERGEF, VRK1, PNPLA7, FAM149B1, UBXN2A, DYRK3, SNX6, EFHC2, WNK1, PIK3R4,
PPIL6, GUSBP5, SPA17, FAM86C2P, ACBD6, C19orf47, ZNF717, PCED1A, GADD45G, CYTH2, ATP8B5P, HP1BP3, UBASH3B, SCYL1, DESI1, DNA2, ERICH6, TEKT2, SDF2, GTPBP10, PLBD2, SEMA4B, RAB12, TMTC2, SHROOM4,
DFFB, ZNF788P, SACM1L, CLPB, PXT1, COPE, MFSD11, AKAP10, PPP1R14B, ZFTA, HSCB, MAP6D1, NME5, METTL13, ZNF622, TXNDC17, WDR47, RBM4B, NEURL4, HSPA4, DPH5, RPS12, SPOCK3, CCDC83, RPS6KB2,
CERS5, DPY30, ECI2, MEST, LYRM9, KMO, CLDN4, TCEANC2, UBA6, DRG1, SHOC2, PMS2P1, MPND, KAT2A, ZZZ3, ZMYND19, PNO1
